# NR2C2

Organism: Homo sapiens
Source: miEAA, TransmiR Transcription factors precursor

microRNAs (81):
- hsa-mir-10394
- hsa-mir-10396a
- hsa-mir-12119
- hsa-mir-12121
- hsa-mir-12130
- hsa-mir-1227
- hsa-mir-1236
- hsa-mir-1285-1
- hsa-mir-1288
- hsa-mir-148a
- hsa-mir-21
- hsa-mir-2277
- hsa-mir-3126
- hsa-mir-3150a
- hsa-mir-3158-1
- hsa-mir-3160-1
- hsa-mir-3162
- hsa-mir-3173
- hsa-mir-3175
- hsa-mir-33b
- hsa-mir-3648-2
- hsa-mir-3652
- hsa-mir-3655
- hsa-mir-3677
- hsa-mir-4258
- hsa-mir-4263
- hsa-mir-4448
- hsa-mir-4479
- hsa-mir-4485
- hsa-mir-4498
- hsa-mir-4515
- hsa-mir-4534
- hsa-mir-4664
- hsa-mir-4690
- hsa-mir-4727
- hsa-mir-4728
- hsa-mir-4753
- hsa-mir-4754
- hsa-mir-4766
- hsa-mir-4779
- hsa-mir-5009
- hsa-mir-5087
- hsa-mir-5091
- hsa-mir-5094
- hsa-mir-548a-3
- hsa-mir-558
- hsa-mir-562
- hsa-mir-5692c-2
- hsa-mir-579
- hsa-mir-6133
- hsa-mir-628
- hsa-mir-636
- hsa-mir-6505
- hsa-mir-6511a-1
- hsa-mir-6511a-2
- hsa-mir-6511a-4
- hsa-mir-6512
- hsa-mir-6735
- hsa-mir-6746
- hsa-mir-6758
- hsa-mir-6773
- hsa-mir-6776
- hsa-mir-6777
- hsa-mir-6789
- hsa-mir-6790
- hsa-mir-6791
- hsa-mir-6796
- hsa-mir-6806
- hsa-mir-6816
- hsa-mir-6820
- hsa-mir-6822
- hsa-mir-6831
- hsa-mir-6834
- hsa-mir-6840
- hsa-mir-6847
- hsa-mir-6859-4
- hsa-mir-6873
- hsa-mir-6885
- hsa-mir-6890
- hsa-mir-7-3
- hsa-mir-940
